# Diacerein

Organism: Homo sapiens
Source: Enrichr library MAGMA Drugs and Diseases
Set type: genes mapped to variants associated with a trait
Resource: https://github.com/nybell/drugsets/tree/main/DATA/GENESETS

Genes (9):
IL1B, HSP90AB1, NFE2L2, EHMT2, CASP1, HSP90AA1, IL1RN, CASP3, EYA2
